Organism: Homo sapiens
Source: Enrichr library GTEx Tissues V8 2023
Set type: genes expressed above or below average in a tissue or tissue sample
Resource: https://gtexportal.org/home/

Up-regulated or higher (100):
AADAC, ABCB1, ABCC3, ADGRV1, AKAP7, AKR1B1, ALAD, ALAS1, AMHR2, AOX1, APOE, AS3MT, ASB4, C2CD2, CDH12, CEACAM16, CELA1, CLRN1, CREBL2, CTNNAL1, CTSA, CYB561A3, CYB5B, CYP11A1, CYP17A1,
CYP21A2, DDB1, DHCR24, DLK1, EPHX1, FAM43B, FCN2, FDX1, FDXR, GALM, GIPC2, GNS, GSTA3, GSTA4, HDHD3, HIBADH, HSD3B2, IDH1, IFITM10, KCNJ5, KCNK3, KCNN2, KCNQ1, KCTD14, KIAA1958,
KLHL4, LONP1, LRRN3, MAP3K15, MAP3K5, MCF2, MCOLN3, MERTK, MGARP, MRPL33, NR0B1, NR5A1, NXPH1, PAPSS2, PDGFD, PEBP1, PEG10, PEX3, PHACTR2, PLBD2, PLEKHA5, RARRES2, RBKS, RDX, RGN,
RMDN2, RWDD4, SEMA6A, SERPINA5, SLC16A9, SLC40A1, SLC47A1, SLC8B1, SNTB1, SOAT1, SREBF1, STAR, SULT2A1, TBC1D4, TBC1D8B, TBX3, TM7SF2, TMEM150C, TPD52L1, TSPAN12, VEPH1, WHRN, ZNF275, ZNF280A, ZSWIM5

Gene list: Adrenal Gland Male 30-39
